microRNA set: GUGUGUG
Species: Sus scrofa
Database: miEAA, miRBase Seed family mature

microRNAs (1):
ssc-miR-9854-5p
